Set: PL4
Species: Homo sapiens
Database: Harmonizome dataset Sanger Dependency Map Cancer Cell Line Proteomics
Description: cell line derived from -666 (Catalogue of Somatic Mutations In Cancer)
Link: https://cellmodelpassports.sanger.ac.uk/passports/SIDM00042
Set type: cell line
Association: gene-cell line associations by differential expression of genes across cell lines
Measurement: protein expression by mass spectrometry

Higher abundance (100):
CHID1, TRBV7-6, ASB6, PGM2, NHERF2, ZDHHC20, MRPS17, MRPL52, TBC1D15, LRWD1, GRPEL1, POLG2, ZNF296, TIMM17A, PHB1, EBP, PHB2, FASTKD5, MRPL57, GPRC5A, CEACAM1, RAB33B, ZNF292, MRPS7, PIR,
PYCR2, LGMN, TMEM33, MGST1, MAP1B, KNOP1, SLC6A16, PLCG1, LETM1, ARMC8, TIMM9, VN1R110P, COX6A1, NAA15, ZCCHC9, GLRX5, LARS2, NCF4, LOC105369341, MRPS33, MIPEP, PDHX, TOP1, PCCB, CAMKK2,
MAD2L2, TM9SF1, NDUFAF2, TIMM22, MRPL48, HSD17B12, WDR36, ACOT13, MT-ATP6, GSTZ1, DHCR7, MGME1, LOC105375230, HACL1, VPS37C, SUCLA2, SDR39U1, CHD1L, PRTFDC1, MRPS31, MRPL30, TMEM192, PPIF, ALG5, MMS19,
NUDT19, TXNRD2, COX5B, TUSC3, YARS2, VDAC1, ZNF768, CST3, ARL8A, OGDHL, GADD45GIP1, HSPE1, OCIAD1, DNM2, RAB29, CHCHD1, EVPL, RBM4B, ZNF687, MKKS, MRPS5, NDUFAB1, MGST2, VWA8, CAMLG

Lower abundance (99):
- AIMP1 (aminoacyl tRNA synthetase complex interacting multifunctional protein 1)
- ALDH16A1 (aldehyde dehydrogenase 16 family member A1)
- ANP32B (acidic nuclear phosphoprotein 32 family member B)
- ARCN1 (archain 1 coat protein complex I subunit delta)
- ARPC3 (actin related protein 2/3 complex subunit 3)
- ATPAF2 (ATP synthase mitochondrial F1 complex assembly factor 2)
- BTF3L4 (basic transcription factor 3 like 4)
- CACYBP (calcyclin binding protein)
- CAPRIN1 (cell cycle associated protein 1)
- CCT2 (chaperonin containing TCP1 subunit 2)
- CCT5 (chaperonin containing TCP1 subunit 5)
- CCT8 (chaperonin containing TCP1 subunit 8)
- CHAF1A (chromatin assembly factor 1 subunit A)
- CKAP5 (cytoskeleton associated protein 5)
- COPA (coat protein complex I subunit alpha)
- CPSF3 (cleavage and polyadenylation specific factor 3)
- CSDE1 (cold shock domain containing E1)
- EIF2S1 (eukaryotic translation initiation factor 2 subunit alpha)
- EIF3A (eukaryotic translation initiation factor 3 subunit A)
- EIF3B (eukaryotic translation initiation factor 3 subunit B)
- EIF3E (eukaryotic translation initiation factor 3 subunit E)
- EIF3K (eukaryotic translation initiation factor 3 subunit K)
- EIF3L (eukaryotic translation initiation factor 3 subunit L)
- EIF4G1 (eukaryotic translation initiation factor 4 gamma 1)
- FIP1L1 (factor interacting with PAPOLA and CPSF1)
- G3BP1 (G3BP stress granule assembly factor 1)
- GLO1 (glyoxalase I)
- GLRX3 (glutaredoxin 3)
- HAS1 (hyaluronan synthase 1)
- HDLBP (high density lipoprotein binding protein)
- HSP90AB2P (heat shock protein 90 alpha family class B member 2, pseudogene)
- HSPBP1 (HSPA (Hsp70) binding protein 1)
- KAT8 (lysine acetyltransferase 8)
- KCP (kielin cysteine rich BMP regulator)
- KPNA3 (karyopherin subunit alpha 3)
- KPNA4 (karyopherin subunit alpha 4)
- KPNB1 (karyopherin subunit beta 1)
- LARP1 (La ribonucleoprotein 1, translational regulator)
- LOC105371474
- LOC105374685 (uncharacterized LOC105374685)
- LRRC47 (leucine rich repeat containing 47)
- MAPRE1 (microtubule associated protein RP/EB family member 1)
- MORF4L2 (mortality factor 4 like 2)
- OTUB1 (OTU deubiquitinase, ubiquitin aldehyde binding 1)
- PAAF1 (proteasomal ATPase associated factor 1)
- PABPC1 (poly(A) binding protein cytoplasmic 1)
- PABPC4 (poly(A) binding protein cytoplasmic 4)
- PCBP2 (poly(rC) binding protein 2)
- PDCD6IP (programmed cell death 6 interacting protein)
- PKM (pyruvate kinase M1/2)
- PRDX1 (peroxiredoxin 1)
- PSMD1 (proteasome 26S subunit, non-ATPase 1)
- PSMD13 (proteasome 26S subunit, non-ATPase 13)
- PSMD3 (proteasome 26S subunit, non-ATPase 3)
- PSMD7 (proteasome 26S subunit, non-ATPase 7)
- RAB28P1 (RAB28, member RAS oncogene family pseudogene 1)
- RBBP7 (RB binding protein 7, chromatin remodeling factor)
- RPA2 (replication protein A2)
- RPL10 (ribosomal protein L10)
- RPL12 (ribosomal protein L12)
- RPL19 (ribosomal protein L19)
- RPL38 (ribosomal protein L38)
- RPLP0 (ribosomal protein lateral stalk subunit P0)
- RPS10 (ribosomal protein S10)
- RPS13 (ribosomal protein S13)
- RPS14 (ribosomal protein S14)
- RPS15A (ribosomal protein S15a)
- RPS17 (ribosomal protein S17)
- RPS18 (ribosomal protein S18)
- RPS19 (ribosomal protein S19)
- RPS2 (ribosomal protein S2)
- RPS20 (ribosomal protein S20)
- RPS21 (ribosomal protein S21)
- RPS25 (ribosomal protein S25)
- RPS28 (ribosomal protein S28)
- RPS29 (ribosomal protein S29)
- RPS3 (ribosomal protein S3)
- RPS3A (ribosomal protein S3A)
- RPS4X (ribosomal protein S4 X-linked)
- RPS5 (ribosomal protein S5)
- RPS7 (ribosomal protein S7)
- RPSA (ribosomal protein SA)
- SMAD3 (SMAD family member 3)
- SRRM2 (serine/arginine repetitive matrix 2)
- STAG2 (STAG2 cohesin complex component)
- TCP1 (t-complex 1)
- TMEM132A (transmembrane protein 132A)
- TNPO1 (transportin 1)
- TRBV7-1 (T cell receptor beta variable 7-1 (non-functional))
- TUBA4B (tubulin alpha 4b)
- TUBB (tubulin beta class I)
- UBA6 (ubiquitin like modifier activating enzyme 6)
- UBE2N (ubiquitin conjugating enzyme E2 N)
- UPF1 (UPF1 RNA helicase and ATPase)
- VARS1 (valyl-tRNA synthetase 1)
- VASP (vasodilator stimulated phosphoprotein)
- XPO1 (exportin 1)
- YBX1 (Y-box binding protein 1)
- YKT6 (YKT6 vesicular SNARE protein)
